Organism: Danio rerio
Source: Alliance of Genome Resources disease annotations
Evidence codes: IEA electronic annotation

Associated genes (1):
- wdpcp (WD repeat containing planar cell polarity effector): implicated via orthology, IEA based on WDPCP (Hsa)

Disease: congenital heart defects, hamartomas of tongue, and polysyndactyly
A syndrome characterized by congenital heart defects, hamartomas of tongue, and polysyndactyly that has material basis in homozygous or compound heterozygous mutation in the WDPCP gene on chromosome 2p15.
Identifier: DOID:0111591
Synonyms: CHDTHP; heart defect, tongue hamartoma and polysyndactyly; heart defect-tongue hamartoma-polysyndactyly syndrome; Orstavik Lindemann Solberg syndrome; Ostravik-Lindemann-Solberg syndrome
Parent terms: is a autosomal recessive disease; is a syndactyly; is a congenital heart disease; is a syndrome; is a hamartoma; is a Tongue Neoplasms
